Set: LHX4
Species: Homo sapiens
Database: Harmonizome dataset Pathway Commons Protein-Protein Interactions
Description: LIM homeobox 4. This gene encodes a member of a large protein family which contains the LIM domain, a unique cysteine-rich zinc-binding domain. The encoded protein is a transcription factor involved in the control of differentiation and development of the pituitary gland. Mutations in this gene cause combined pituitary hormone deficiency 4. [provided by RefSeq, Dec 2010] (NCBI Entrez Gene Database, 89884)
Link: http://www.ncbi.nlm.nih.gov/gene/89884
Set type: interacting protein
Association: protein-protein associations from low-throughput or high-throughput protein-protein interaction data
Measurement: association by data aggregation

Genes (5):
IFT172, ISL1, LDB2, SSX1, TCAP
